Phenotype: anterior-posterior compartment boundary of the wing blade
Species: Drosophila melanogaster
Database: FlyBase phenotype annotations (phenotypic class, or the anatomical structure affected)
Description: A compartment boundary that divides the wing blade into anterior and posterior compartments.
Identifier: FBbt:00111530
Synonyms: anterior-posterior compartment boundary of the wing
Parent terms: is a compartment boundary; part of wing blade

Genes whose perturbation gives this phenotype (5):
- l(2)gd1 (lethal (2) giant discs 1): l(2)gd1<1> PMID:7781886
- l(2)gl (lethal (2) giant larvae): l(2)gl<4> PMID:7547470
- inv (invected): inv<E> PMID:9374402; inv<W> PMID:9729772
- fng (fringe): fng<E1> PMID:7954826; fng<E3> PMID:7954826
- en (engrailed): en<57> (somatic clone) PMID:6152896; en<59> (somatic clone) PMID:6152896; en<E> PMID:9374402
